Adenocarcinoma, Oxyphilic
Homo sapiens, DisGeNET, all sources

UMLS: C0205642
Class: Neoplastic Process

Score 0.3 or more (116):
- TP53 (tumor protein p53)
- BCL2 (BCL2 apoptosis regulator)
- KRAS (KRas proto-oncogene, GTPase)
- PPARG (peroxisome proliferator activated receptor gamma)
- ABL1 (ABL proto-oncogene 1, non-receptor tyrosine kinase)
- ALOX5 (arachidonate 5-lipoxygenase)
- ALOX12B (arachidonate 12-lipoxygenase, 12R type)
- APC (APC regulator of Wnt signaling pathway)
- BIRC5 (baculoviral IAP repeat containing 5)
- APOA1 (apolipoprotein A1)
- APOE (apolipoprotein E)
- AZGP1 (alpha-2-glycoprotein 1, zinc-binding)
- CCND1 (cyclin D1)
- CEACAM1 (CEA cell adhesion molecule 1)
- CA1 (carbonic anhydrase 1)
- CA2 (carbonic anhydrase 2)
- DDR1 (discoidin domain receptor tyrosine kinase 1)
- CASP8 (caspase 8)
- RUNX3 (RUNX family transcription factor 3)
- CDKN1C (cyclin dependent kinase inhibitor 1C)
- CDKN2A (cyclin dependent kinase inhibitor 2A)
- CKB (creatine kinase B)
- CCN2 (cellular communication network factor 2)
- CTNNB1 (catenin beta 1)
- CYP2A6 (cytochrome P450 family 2 subfamily A member 6)
- CYP2E1 (cytochrome P450 family 2 subfamily E member 1)
- CYP19A1 (cytochrome P450 family 19 subfamily A member 1)
- CYP26A1 (cytochrome P450 family 26 subfamily A member 1)
- DAPK1 (death associated protein kinase 1)
- ACE (angiotensin I converting enzyme)
- DNMT1 (DNA methyltransferase 1)
- EEF2 (eukaryotic translation elongation factor 2)
- EGF (epidermal growth factor)
- EGFR (epidermal growth factor receptor)
- ENO1 (enolase 1)
- ERBB2 (erb-b2 receptor tyrosine kinase 2)
- ESR1 (estrogen receptor 1)
- ESR2 (estrogen receptor 2)
- EFEMP1 (EGF-like fibulin extracellular matrix protein 1)
- FGF9 (fibroblast growth factor 9)
- MTOR (mechanistic target of rapamycin kinase)
- GAST (gastrin)
- GAGE1 (G antigen 1)
- GPX3 (glutathione peroxidase 3)
- GRB7 (growth factor receptor bound protein 7)
- HOXA10 (homeobox A10)
- HSPA8 (heat shock protein family A (Hsp70) member 8)
- HSPD1 (heat shock protein family D (Hsp60) member 1)
- ID3 (inhibitor of DNA binding 3)
- IFNA1 (interferon alpha 1)
- IL1B (interleukin 1 beta)
- CXCL8 (C-X-C motif chemokine ligand 8)
- KCNQ1 (potassium voltage-gated channel subfamily Q member 1)
- KDR (kinase insert domain receptor)
- KRT8 (keratin 8)
- MET (MET proto-oncogene, receptor tyrosine kinase)
- MKI67 (marker of proliferation Ki-67)
- KMT2A (lysine methyltransferase 2A)
- MMP14 (matrix metallopeptidase 14)
- MPP1 (MAGUK p55 scaffold protein 1)
- MUC2 (mucin 2, oligomeric mucus/gel-forming)
- MYC (MYC proto-oncogene, bHLH transcription factor)
- NFKB1 (nuclear factor kappa B subunit 1)
- NOS3 (nitric oxide synthase 3)
- NPPA (natriuretic peptide A)
- OGG1 (8-oxoguanine DNA glycosylase)
- PAWR (pro-apoptotic WT1 regulator)
- PCNA (proliferating cell nuclear antigen)
- PGAM1 (phosphoglycerate mutase 1)
- PGR (progesterone receptor)
- PHB1 (prohibitin 1)
- SERPINA1 (serpin family A member 1)
- PIK3CA (phosphatidylinositol-4,5-bisphosphate 3-kinase catalytic subunit alpha)
- PLAU (plasminogen activator, urokinase)
- PRKD1 (protein kinase D1)
- PRL (prolactin)
- PTEN (phosphatase and tensin homolog)
- PTGER1 (prostaglandin E receptor 1)
- PTGS2 (prostaglandin-endoperoxide synthase 2)
- PTPN11 (protein tyrosine phosphatase non-receptor type 11)
- RARB (retinoic acid receptor beta)
- ROBO1 (roundabout guidance receptor 1)
- SMARCC1 (SWI/SNF related BAF chromatin remodeling complex subunit C1)
- SOD2 (superoxide dismutase 2)
- SPP1 (secreted phosphoprotein 1)
- STAT3 (signal transducer and activator of transcription 3)
- STAT5A (signal transducer and activator of transcription 5A)
- STK11 (serine/threonine kinase 11)
- SYCP1 (synaptonemal complex protein 1)
- TCF7L2 (transcription factor 7 like 2)
- TGFB1 (transforming growth factor beta 1)
- TNF (tumor necrosis factor)
- TPM3 (tropomyosin 3)
- TYRP1 (tyrosinase related protein 1)
- UGT2B17 (UDP glucuronosyltransferase family 2 member B17)
- VEGFA (vascular endothelial growth factor A)
- NCOA3 (nuclear receptor coactivator 3)
- ARID1A (AT-rich interaction domain 1A)
- TP63 (tumor protein p63)
- TNFRSF10A (TNF receptor superfamily member 10a)
- NR1I2 (nuclear receptor subfamily 1 group I member 2)
- SELENBP1 (selenium binding protein 1)
- CYP7B1 (cytochrome P450 family 7 subfamily B member 1)
- MSLN (mesothelin)
- RAMP2 (receptor activity modifying protein 2)
- RASSF1 (Ras association domain family member 1)
- PYCARD (PYD and CARD domain containing)
- PLCE1 (phospholipase C epsilon 1)
- GMPR2 (guanosine monophosphate reductase 2)
- GHRL (ghrelin and obestatin prepropeptide)
- KRT20 (keratin 20)
- GKN1 (gastrokine 1)
- KMT2C (lysine methyltransferase 2C)
- HRH4 (histamine receptor H4)
- FAT4 (FAT atypical cadherin 4)
- VTI1A (vesicle transport through interaction with t-SNAREs 1A)

Score below 0.1, mostly text-mined (19):
- PTCH1 (patched 1)
- RET (ret proto-oncogene)
- AR (androgen receptor)
- F9 (coagulation factor IX)
- TAS2R38 (taste 2 receptor member 38)
- CCDC6 (coiled-coil domain containing 6)
- EIF1AX (eukaryotic translation initiation factor 1A X-linked)
- EZH1 (enhancer of zeste 1 polycomb repressive complex 2 subunit)
- MT-ND1 (mitochondrially encoded NADH dehydrogenase 1)
- TERT (telomerase reverse transcriptase)
- TG (thyroglobulin)
- TSHR (thyroid stimulating hormone receptor)
- PAX8 (paired box 8)
- HMGA2 (high mobility group AT-hook 2)
- CLDN1 (claudin 1)
- ATG5 (autophagy related 5)
- CHL1 (cell adhesion molecule L1 like)
- SMUG1 (single-strand-selective monofunctional uracil-DNA glycosylase 1)
- RTN4IP1 (reticulon 4 interacting protein 1)
